hsa-miR-1248
Homo sapiens, Harmonizome dataset TargetScan Predicted Nonconserved microRNA Targets

microRNA 1248. microRNAs (miRNAs) are short (20-24 nt) non-coding RNAs that are involved in post-transcriptional regulation of gene expression in multicellular organisms by affecting both the stability and translation of mRNAs. miRNAs are transcribed by RNA polymerase II as part of capped and polyadenylated primary transcripts (pri-miRNAs) that can be either protein-coding or non-coding. The primary transcript is cleaved by the Drosha ribonuclease III enzyme to produce an approximately 70-nt stem-loop precursor miRNA (pre-miRNA), which is further cleaved by the cytoplasmic Dicer ribonuclease to generate the mature miRNA and antisense miRNA star (miRNA*) products. The mature miRNA is incorporated into a RNA-induced silencing complex (RISC), which recognizes target mRNAs through imperfect base pairing with the miRNA and most commonly results in translational inhibition or destabilization of the target mRNA. The RefSeq represents the predicted microRNA stem-loop. [provided by RefSeq, Sep 2009] (NCBI Entrez Gene Database, 100302143)

Link: http://www.targetscan.org/cgi-bin/targetscan/vert_70/targetscan.cgi?mirg=hsa-miR-1248
Set type: microRNA
Association: target gene-microRNA associations predicted using nonconserved miRNA seed sequences
Measurement: association by computational motif search

Genes (539):
FAM13C, HYAL4, MS4A1, C11orf97, SLC7A6, RO60, SPATA31D1, ZNF287, TFAP2B, SP140, OGG1, DPH3P1, KLRC4-KLRK1, KANSL1, ERI2, ZMAT1, ZDBF2, DGAT2, ZHX2, SC5D, FOXP2, KTN1, KLRK1, EPHA5, RLIM,
VCL, POLG, B3GNT5, HLTF, ANKLE2, METAP2, ADAM28, PDE4C, IGSF6, ABCB5, NUDT16, SLC25A26, STRIP2, TSHR, GPRIN3, HMGN1, TMEM218, FBXW7, RNASE11, LEAP2, SORCS1, CXCL6, MC2R, YY2, MRPL16,
COL1A2, FXN, KNTC1, RB1CC1, ZNF700, RBM47, PPM1K, C9orf57, PNPLA4, NOX4, ANKRD13C, CYLC2, DTWD2, RSAD2, TTBK2, CCDC172, BCL6B, LRRC49, RBM17, RFESD, USP28, AGTR1, DNM3, IDH1, ZNF90,
MINDY3, SPINT2, RAB11FIP2, CEP128, ZNF367, NUDT12, ACVR1, UTP25, LYPD6, ADAMTS16, TRIM24, TBXT, LOC100506422, CFAP58, ETS2, CDKL2, BET1L, AGMO, C6orf132, HORMAD2, ZNF208, CDS1, IL26, MGP, GOT1,
G3BP1, KDR, F5, BCLAF1, SPMAP2, GCNT1, SCARB2, SFRP4, CLEC4E, ZBTB41, CCDC34, ODF2, RALGAPA1, C12orf76, FBLN1, TLK2, CENPN, ANKRD20A3P, MLX, ZNF382, MYO5B, CABP5, DTNA, ZNF555, GSG1,
SSBP3, KRT24, SRP19, CPLX3, TANGO6, UBASH3B, SIGLECL1, CXCL5, PIGH, ARL6IP6, DMP1, EFR3B, COL6A3, MMUT, SPRYD4, IMMP2L, SLC17A4, MAIP1, EVA1C, TECPR2, MIEN1, MAGEH1, CLIC6, ADARB1, IRGQ,
CLYBL, SLC15A5, CHRM2, ZSCAN32, PGRMC2, LCORL, ENTHD1, DENND1B, ZBED5, CYP7B1, MARCHF1, SEC61B, CPSF2, TYMS, ADAT2, LGR4, CDC16, ISCA2, FRYL, SLX4, SLC4A1AP, KLF6, SLC22A3, NDUFA5, DSCC1,
SLC6A4, SLC9C1, SV2B, AQP10, ADGRF5, EDARADD, FAM120B, FOXA2, WDR4, KPNA6, GAB3, ADGRG2, NFATC1, TIMM21, RNF103, CHIT1, RBM41, ZNF395, IL17A, POLK, HTR5A, GRIA1, KIF4B, FAM221B, NXPH2,
ADAM9, VPS13A, MTAP, CCDC117, FBXO32, PRELID3A, AZI2, FEZ1, NEGR1, PTPRC, CSNK1G3, SLC2A10, MS4A2, GAREM2, COL11A1, UHMK1, ABHD10, MMP13, TTC23L, PPIE, CNGB1, PDE7A, PDGFB, ARL6IP5, ZNF331,
DISC1, DBX2, ZNF814, ZNF211, PADI3, GPR88, DNASE1L1, ZBTB7A, KLF7, PPP2R5D, CHMP4A, SGTB, TMTC3, ZBED11, NLGN4Y, PCDHB10, LMNB1, PLD6, ETS1, ENDOU, NEBL, SULF2, PHF12, PDYN, PMPCB,
LINC02898, EPCAM, CLCN4, DNAJC3, NCR3LG1, RRAGD, AMIGO2, SEMA3B, ELF3, WDR82, PHLDB2, ARHGEF1, MKS1, RUFY2, LAMTOR1, IL12A, DCLK1, PRKCE, CDC40, ADGRG6, DAPP1, RFX2, NSMCE3, PAPPA2, ACP1,
FGFR1OP2, RCBTB2, CTXN3, CCDC112, TMEM25, NRP1, CD200R1L, IQCJ, MAGEB18, MEGF6, MYD88, LIPH, NTN4, PCDHB9, EIF2AK3, BTBD7, AMPH, EMC2, B4GALT6, CBFA2T3, PATE2, SLCO5A1, LYLDT1, STOML3, PCDH11Y,
PCDH11X, TMPRSS4, SPRR2E, ACSM2A, COQ3, DACT3, ZG16, MAP2K6, NECAP2, RAB22A, KCND2, FOXC1, CTLA4, KCND1, HCFC1, NR3C1, RUFY3, CD200R1, SMNDC1, KIF4A, ZNF670, SLITRK6, NXPH1, TMEM107, ERAL1,
FUCA1, JADE1, ATP11A, SEMA3C, DLX1, FMNL2, FGFR1, BTBD1, CARINH, PLEKHM3, PPP1R15B, ZPBP2, ICOS, SPIN3, CARTPT, PGAP2, TNRC6C, TMEM225B, TCF19, EHF, IL38, TMPRSS11B, CFAP97, FKBP4, PSMB2,
RBM44, MLPH, STEEP1, FOXF2, RDH5, TREM1, ALG6, SOCS6, SYNPO2, DMAC1, SMCHD1, SYDE2, ZC3H13, SKAP1, VHL, SDHA, OLR1, CYBB, ADAMDEC1, SNAP23, BDNF, RNF8, GIN1, ZNF404, ATXN7L1,
ATG9A, GNB5, KLHL1, INTU, EYA1, NUDT9, NDUFB5, ERP44, ETV1, KLHL42, MALT1, NEFL, ABLIM1, PTPRR, IFT38, UBQLN1, ARSK, BEST4, HDAC8, ZNF215, CD24, MAF, GATA4, RAB15, C1QTNF2,
ZBTB16, GPATCH4, KLF10, ECHDC3, KDM1B, BAAT, CCDC68, CEP19, FCRL4, TNFAIP2, FZD7, PEDS1-UBE2V1, MACO1, TMEM182, TNFAIP8, C1orf116, SIGLEC1, TNK1, ZNF80, RYR3, UBE2V1, PUS7L, SOX4, CDKN2D, ZNF112,
C17orf107, EFNA5, DEPDC1, DAPK2, C6orf136, SKA2, RTL6, NTNG1, SPTA1, MMP1, DNAL1, MPV17L, CCDC89, ZNF74, BLOC1S5, PSMA5, CD164, LINC02914, RPS6KB1, AFAP1L1, WDR91, USP38, MUC21, SLC43A3, CEP97,
TFDP2, ALX4, IRF2, DOK6, ARMC2, HRH1, TMEM50B, MYOZ2, PHACTR1, DECR2, SEZ6L2, TIMP2, DHRS4L2, ABCA10, MAP10, TMEM121B, CDIN1, RBMS1, WDR72, RNF145, PDE10A, PLRG1, PROX1, PADI1, ODR4,
KCTD15, CLTC, PRRG4, KLHL41, DMTF1, ARMC1, CDH1, SCML4, HBEGF, DOP1B, H2BC5, YTHDC1, SLC39A14, INHBE, GNRHR, NUDT10, MARK4, VANGL2, SLC12A8, ACADL, NRG1, RUNX2, HDGFL3, NR2F2, CCR2,
IFI44L, SETDB2, LRRC55, HHLA2, MSMO1, GPR85, CHSY1, FKBP15, ARHGAP32, APLF, NMD3, NPSR1, ALPP, SLC16A4, PRKAB2, HIF1A, NEDD8-MDP1, TRIM44, ZBTB20, TTC7B, CBLN3, MPDZ, RECK, EFR3A, MTMR11,
MOB3B, ZNF648, WNT3, GAD1, PRXL2C, MDP1, SLC13A1, E2F4, CD83, FAM124A, FBXL12, SYTL4, INTS2, CACNG8
